Organism: Rattus norvegicus
Source: Rat Genome Database, Mammalian Phenotype annotations

Genes whose perturbation gives this phenotype (1):
- Prkg2 (protein kinase cGMP-dependent 2): PMID:19149413

Phenotype: short tail
reduced length of tail compared to control
Identifier: MP:0000592
Synonyms: decreased tail length; reduced tail length; stubbed tail
Parent terms: is a abnormal tail length
